Set: encephalopathy
Species: Homo sapiens
Database: Harmonizome dataset GeneRIF Biological Term Annotations
Set type: biological term
Association: gene-biological term associations from literature-supported statements describing functions of genes
Measurement: association by literature curation

Genes (88):
- APOE (apolipoprotein E)
- AQP4 (aquaporin 4)
- MT-TL1 (mitochondrially encoded tRNA leucine 1 (UUA/G))
- G6PD (glucose-6-phosphate dehydrogenase)
- MAP1LC3A (microtubule associated protein 1 light chain 3 alpha)
- SLC1A2 (solute carrier family 1 member 2)
- ATP5F1A (ATP synthase F1 subunit alpha)
- ARX (aristaless related homeobox)
- PLCB1 (phospholipase C beta 1)
- MTHFR (methylenetetrahydrofolate reductase)
- IBA57 (iron-sulfur cluster assembly factor IBA57)
- PIGO (phosphatidylinositol glycan anchor biosynthesis class O)
- VSNL1 (visinin like 1)
- CDKL5 (cyclin dependent kinase like 5)
- ENO2 (enolase 2)
- ENO1 (enolase 1)
- VEGFA (vascular endothelial growth factor A)
- SURF1 (SURF1 cytochrome c oxidase assembly factor)
- S100A1 (S100 calcium binding protein A1)
- MBP (myelin basic protein)
- VCAM1 (vascular cell adhesion molecule 1)
- TREX1 (three prime repair exonuclease 1)
- GFAP (glial fibrillary acidic protein)
- PTGDS (prostaglandin D2 synthase)
- LYRM7 (LYR motif containing 7)
- ALK (ALK receptor tyrosine kinase)
- PCNA (proliferating cell nuclear antigen)
- S100B (S100 calcium binding protein B)
- IL6 (interleukin 6)
- GLS (glutaminase)
- INHBA (inhibin subunit beta A)
- IL1B (interleukin 1 beta)
- NDUFV2 (NADH:ubiquinone oxidoreductase core subunit V2)
- HCN1 (hyperpolarization activated cyclic nucleotide gated potassium channel 1)
- SLC25A22 (solute carrier family 25 member 22)
- GNAO1 (G protein subunit alpha o1)
- ADSL (adenylosuccinate lyase)
- S100A9 (S100 calcium binding protein A9)
- TLR3 (toll like receptor 3)
- CPT2 (carnitine palmitoyltransferase 2)
- GAMT (guanidinoacetate N-methyltransferase)
- MECP2 (methyl-CpG binding protein 2)
- MOCS2 (molybdenum cofactor synthesis 2)
- TNF (tumor necrosis factor)
- STXBP1 (syntaxin binding protein 1)
- TMEM70 (transmembrane protein 70)
- NECAP1 (NECAP endocytosis associated 1)
- SLC25A19 (solute carrier family 25 member 19)
- UCHL1 (ubiquitin C-terminal hydrolase L1)
- NTNG1 (netrin G1)
- SLC13A5 (solute carrier family 13 member 5)
- MAPT (microtubule associated protein tau)
- ACE (angiotensin I converting enzyme)
- RANBP2 (RAN binding protein 2)
- MT-TV (mitochondrially encoded tRNA valine)
- SERAC1 (serine active site containing 1)
- TARDBP (TAR DNA binding protein)
- CHD2 (chromodomain helicase DNA binding protein 2)
- SLC35A2 (solute carrier family 35 member A2)
- DOCK7 (dedicator of cytokinesis 7)
- HMGB1 (high mobility group box 1)
- OTC (ornithine transcarbamylase)
- IL18 (interleukin 18)
- TIMP1 (TIMP metallopeptidase inhibitor 1)
- KCNQ2 (potassium voltage-gated channel subfamily Q member 2)
- POLG (DNA polymerase gamma, catalytic subunit)
- SLC19A3 (solute carrier family 19 member 3)
- SCN1A (sodium voltage-gated channel alpha subunit 1)
- PRNP (prion protein (Kanno blood group))
- TWNK (twinkle mtDNA helicase)
- WDR45 (WD repeat domain 45)
- SLC2A1 (solute carrier family 2 member 1)
- MFN2 (mitofusin 2)
- MMP9 (matrix metallopeptidase 9)
- SERPINI1 (serpin family I member 1)
- ADORA2A (adenosine A2a receptor)
- PNPO (pyridoxamine 5'-phosphate oxidase)
- NDUFV1 (NADH:ubiquinone oxidoreductase core subunit V1)
- SCN2A (sodium voltage-gated channel alpha subunit 2)
- MT-ND1 (mitochondrially encoded NADH dehydrogenase 1)
- TH (tyrosine hydroxylase)
- CD163 (CD163 molecule)
- PURA (purine rich element binding protein A)
- ETHE1 (ETHE1 persulfide dioxygenase)
- GLDC (glycine decarboxylase)
- SZT2 (SZT2 subunit of KICSTOR complex)
- IL10 (interleukin 10)
- EIF2B1 (eukaryotic translation initiation factor 2B subunit alpha)
